# Char syndrome

Organism: Homo sapiens
Source: GenCC gene-disease validity submissions

Genes (1):
- TFAP2B (transcription factor AP-2 beta): strong (autosomal dominant, Labcorp Genetics (formerly Invitae)) PMID:10802654 PMID:15684060; supportive (autosomal dominant, Orphanet) PMID:20301285; strong (autosomal dominant, PanelApp Australia) PMID:11505339 PMID:15684060; definitive (autosomal dominant, G2P) PMID:7645594 PMID:10802654

Identifier: MONDO:0008209
